positive regulation of mitochondrial fission
Homo sapiens, Harmonizome dataset GO Biological Process Annotations 2023

Any process that increases the rate, frequency or extent of mitochondrial fission. Mitochondrial fission is the division of a mitochondrion within a cell to form two or more separate mitochondrial compartments. (Gene Ontology, GO_0090141)

Link: http://amigo.geneontology.org/amigo/term/GO_0090141
Set type: biological process
Association: gene-biological process associations from curated gene annotations
Measurement: association by literature curation

Genes (20):
SPIRE1, RALA, PRKN, PINK1, MUL1, KDR, AURKA, VPS35, MARCHF5, MIEF1, MIEF2, DCN, MFF, RALBP1, DNM1L, FIS1, BNIP3, DDHD1, PGAM5, MCU
